Organism: Drosophila melanogaster
Source: Gene Ontology annotations
Aspect: biological process
Evidence codes: IBA biological aspect of ancestor; IDA direct assay; IMP mutant phenotype

Genes annotated directly (5):
- PolD1 (DNA polymerase delta subunit 1): involved in, IDA PMID:7907087; IBA
- PolG1 (DNA polymerase gamma subunit 1): involved in, IMP PMID:26554610; IDA PMID:7499423; IDA PMID:8798543
- PolA1 (DNA polymerase alpha subunit 1): involved in, IDA PMID:3112771; IDA PMID:3129427
- PolE2 (DNA polymerase epsilon subunit 2): involved in, IDA PMID:15135399
- PolE1 (DNA polymerase epsilon subunit 1): involved in, IDA PMID:15135399; IBA

GO term: DNA replication proofreading
Correction of replication errors by DNA polymerase using a 3'-5' exonuclease activity.
Identifier: GO:0045004
Parent terms: is a DNA repair; is a DNA-templated DNA replication maintenance of fidelity
